nuclear type mitochondrial complex I deficiency 4
Xenopus tropicalis, Alliance of Genome Resources disease annotations

A nuclear type mitochondrial complex I deficiency that has material basis in homozygous or compound heterozygous mutation in the NDUFV1 gene on chromosome 11q13.2.

Identifier: DOID:0112082
Synonyms: MC1DN4; NDUFV1-related condition; NDUFV1-related disorder; NDUFV1-related disorders
Parent terms: is a autosomal recessive disease; is a nuclear type mitochondrial complex I deficiency
Evidence codes: IEA electronic annotation

Associated genes (1):
- ndufv1 (NADH:ubiquinone oxidoreductase core subunit V1): implicated via orthology, IEA based on NDUFV1 (Hsa)
